Kinase: GRK6 (G protein-coupled receptor kinase 6)
Organism: Homo sapiens
Source: KEA3, PhosD.All library
Content: substrates predicted by PhosD

Predicted substrates (122):
- ABL1 (ABL proto-oncogene 1, non-receptor tyrosine kinase)
- ADRA2A (adrenoceptor alpha 2A)
- ADRB2 (adrenoceptor beta 2)
- AKAP10 (A-kinase anchoring protein 10)
- AKT3 (AKT serine/threonine kinase 3)
- ARHGEF12 (Rho guanine nucleotide exchange factor 12)
- BMPR2 (bone morphogenetic protein receptor type 2)
- CAPN6 (calpain 6)
- CCKBR (cholecystokinin B receptor)
- CD4 (CD4 molecule)
- CEACAM1 (CEA cell adhesion molecule 1)
- CHRM3 (cholinergic receptor muscarinic 3)
- CHUK (component of inhibitor of nuclear factor kappa B kinase complex)
- CSK (C-terminal Src kinase)
- CXCR4 (C-X-C motif chemokine receptor 4)
- CXCR5 (C-X-C motif chemokine receptor 5)
- EDNRA (endothelin receptor type A)
- EDNRB (endothelin receptor type B)
- EEF2K (eukaryotic elongation factor 2 kinase)
- EGFR (epidermal growth factor receptor)
- EPHB1 (EPH receptor B1)
- ERBB2 (erb-b2 receptor tyrosine kinase 2)
- FLNA (filamin A)
- FLNB (filamin B)
- FSHR (follicle stimulating hormone receptor)
- FYN (FYN proto-oncogene, Src family tyrosine kinase)
- GIPC1 (GIPC PDZ domain containing family member 1)
- GORASP2 (golgi reassembly stacking protein 2)
- GPR37 (G protein-coupled receptor 37)
- GRK2 (G protein-coupled receptor kinase 2)
- GRK3 (G protein-coupled receptor kinase 3)
- GRK5 (G protein-coupled receptor kinase 5)
- GRK6 (G protein-coupled receptor kinase 6)
- GSK3A (glycogen synthase kinase 3 alpha)
- HLA-B (major histocompatibility complex, class I, B)
- HLA-C (major histocompatibility complex, class I, C)
- IGF1R (insulin like growth factor 1 receptor)
- IGFBP3 (insulin like growth factor binding protein 3)
- IKBKB (inhibitor of nuclear factor kappa B kinase subunit beta)
- IL27RA (interleukin 27 receptor subunit alpha)
- IL6R (interleukin 6 receptor)
- IL6ST (interleukin 6 cytokine family signal transducer)
- INSR (insulin receptor)
- IRAK1 (interleukin 1 receptor associated kinase 1)
- ITCH (itchy E3 ubiquitin protein ligase)
- ITGB4 (integrin subunit beta 4)
- JAK1 (Janus kinase 1)
- JAK2 (Janus kinase 2)
- JAK3 (Janus kinase 3)
- LCK (LCK proto-oncogene, Src family tyrosine kinase)
- LHCGR (luteinizing hormone/choriogonadotropin receptor)
- LTB4R (leukotriene B4 receptor)
- LYN (LYN proto-oncogene, Src family tyrosine kinase)
- MAGI3 (membrane associated guanylate kinase, WW and PDZ domain containing 3)
- MAP2K4 (mitogen-activated protein kinase kinase 4)
- MAP2K7 (mitogen-activated protein kinase kinase 7)
- MAP3K1 (mitogen-activated protein kinase kinase kinase 1)
- MAP3K2 (mitogen-activated protein kinase kinase kinase 2)
- MAP3K4 (mitogen-activated protein kinase kinase kinase 4)
- MAP3K5 (mitogen-activated protein kinase kinase kinase 5)
- MAP3K7 (mitogen-activated protein kinase kinase kinase 7)
- MAPK1 (mitogen-activated protein kinase 1)
- MAPK14 (mitogen-activated protein kinase 14)
- MAPK3 (mitogen-activated protein kinase 3)
- MAPK8 (mitogen-activated protein kinase 8)
- MAPK9 (mitogen-activated protein kinase 9)
- MCAM (melanoma cell adhesion molecule)
- MKNK2 (MAPK interacting serine/threonine kinase 2)
- MTOR (mechanistic target of rapamycin kinase)
- MYH9 (myosin heavy chain 9)
- MYLK2 (myosin light chain kinase 2)
- NFATC2 (nuclear factor of activated T cells 2)
- NFATC3 (nuclear factor of activated T cells 3)
- NFATC4 (nuclear factor of activated T cells 4)
- NHERF1 (NHERF family PDZ scaffold protein 1)
- NHERF2 (NHERF family PDZ scaffold protein 2)
- NOS1 (nitric oxide synthase 1)
- P2RY1 (purinergic receptor P2Y1)
- PDGFRA (platelet derived growth factor receptor alpha)
- PDGFRB (platelet derived growth factor receptor beta)
- PDPK1 (3-phosphoinositide dependent protein kinase 1)
- PDZK1 (PDZ domain containing 1)
- PIK3CA (phosphatidylinositol-4,5-bisphosphate 3-kinase catalytic subunit alpha)
- PIK3CB (phosphatidylinositol-4,5-bisphosphate 3-kinase catalytic subunit beta)
- PKMYT1 (protein kinase, membrane associated tyrosine/threonine 1)
- PLCB1 (phospholipase C beta 1)
- PLCB2 (phospholipase C beta 2)
- PLCB3 (phospholipase C beta 3)
- PRKCB (protein kinase C beta)
- PRKCD (protein kinase C delta)
- PRKCQ (protein kinase C theta)
- PRKCZ (protein kinase C zeta)
- PRKD1 (protein kinase D1)
- PRKDC (protein kinase, DNA-activated, catalytic subunit)
- PTK2 (protein tyrosine kinase 2)
- PTK2B (protein tyrosine kinase 2 beta)
- RAF1 (Raf-1 proto-oncogene, serine/threonine kinase)
- RASA1 (RAS p21 protein activator 1)
- RASGRP3 (RAS guanyl releasing protein 3)
- RASSF1 (Ras association domain family member 1)
- REL (REL proto-oncogene, NF-kB subunit)
- RET (ret proto-oncogene)
- RGS10 (regulator of G protein signaling 10)
- RGS17 (regulator of G protein signaling 17)
- RGS20 (regulator of G protein signaling 20)
- RGS5 (regulator of G protein signaling 5)
- RGS8 (regulator of G protein signaling 8)
- RGS9 (regulator of G protein signaling 9)
- RHO (rhodopsin)
- RPS6KB1 (ribosomal protein S6 kinase B1)
- SRC (SRC proto-oncogene, non-receptor tyrosine kinase)
- STAB2 (stabilin 2)
- SYNJ2BP (synaptojanin 2 binding protein)
- TBXA2R (thromboxane A2 receptor)
- TIAM1 (TIAM Rac1 associated GEF 1)
- TSHR (thyroid stimulating hormone receptor)
- TTN (titin)
- VAV1 (vav guanine nucleotide exchange factor 1)
- VAV3 (vav guanine nucleotide exchange factor 3)
- VRK2 (VRK serine/threonine kinase 2)
- WNK1 (WNK lysine deficient protein kinase 1)
- YES1 (YES proto-oncogene 1, Src family tyrosine kinase)
